GO0010638 positive regulation of organelle organization
Mus musculus, miEAA, miRWalk GO mature

microRNAs (4):
- mmu-miR-181a-5p
- mmu-miR-19b-3p
- mmu-miR-26a-5p
- mmu-miR-296-5p
